Organism: Homo sapiens
Source: Enrichr library GeDiPNet 2023
Set type: genes associated with a disease
Resource: http://gedipnet.bicnirrh.res.in/

Genes (115):
- EFNB1 (ephrin B1)
- NSUN2 (NOP2/Sun RNA methyltransferase 2)
- HUWE1 (HECT, UBA and WWE domain containing E3 ubiquitin protein ligase 1)
- ORC4 (origin recognition complex subunit 4)
- GPC6 (glypican 6)
- TRPS1 (transcriptional repressor GATA binding 1)
- CDT1 (chromatin licensing and DNA replication factor 1)
- TGFBR1 (transforming growth factor beta receptor 1)
- B3GLCT (beta 3-glucosyltransferase)
- ERCC3 (ERCC excision repair 3, TFIIH core complex helicase subunit)
- IFT52 (intraflagellar transport 52)
- RAB23 (RAB23, member RAS oncogene family)
- CEP152 (centrosomal protein 152)
- SLC2A10 (solute carrier family 2 member 10)
- TCF12 (transcription factor 12)
- GLI3 (GLI family zinc finger 3)
- SLC12A6 (solute carrier family 12 member 6)
- FGFR2 (fibroblast growth factor receptor 2)
- ALPL (alkaline phosphatase, biomineralization associated)
- TRAIP (TRAF interacting protein)
- CLCN7 (Cl-/H+ antiporter 7)
- NPR2 (natriuretic peptide receptor 2)
- PPP1CB (protein phosphatase 1 catalytic subunit beta)
- IFT122 (intraflagellar transport 122)
- SKI (SKI proto-oncogene)
- COL10A1 (collagen type X alpha 1 chain)
- NELL1 (neural EGFL like 1)
- CYP26B1 (cytochrome P450 family 26 subfamily B member 1)
- FREM1 (FRAS1 related extracellular matrix 1)
- MAP3K7 (mitogen-activated protein kinase kinase kinase 7)
- PLK4 (polo like kinase 4)
- WDR35 (WD repeat domain 35)
- TGFBR2 (transforming growth factor beta receptor 2)
- FBN1 (fibrillin 1)
- GNPTAB (N-acetylglucosamine-1-phosphate transferase subunits alpha and beta)
- STAT3 (signal transducer and activator of transcription 3)
- MED12 (mediator complex subunit 12)
- FLNA (filamin A)
- PTEN (phosphatase and tensin homolog)
- NSD1 (nuclear receptor binding SET domain protein 1)
- ESCO2 (establishment of sister chromatid cohesion N-acetyltransferase 2)
- RTTN (rotatin)
- LIG4 (DNA ligase 4)
- ENPP1 (ectonucleotide pyrophosphatase/phosphodiesterase 1)
- LRP5 (LDL receptor related protein 5)
- POR (cytochrome p450 oxidoreductase)
- NFIX (nuclear factor I X)
- MN1 (MN1 proto-oncogene, transcriptional regulator)
- LEMD3 (LEM domain containing 3)
- IL11RA (interleukin 11 receptor subunit alpha)
- IFT43 (intraflagellar transport 43)
- FAT4 (FAT atypical cadherin 4)
- FLNB (filamin B)
- BMP2 (bone morphogenetic protein 2)
- ATR (ATR checkpoint kinase)
- RUNX2 (RUNX family transcription factor 2)
- AKT1 (AKT serine/threonine kinase 1)
- PCNT (pericentrin)
- PSAT1 (phosphoserine aminotransferase 1)
- GMNN (geminin DNA replication inhibitor)
- CDH11 (cadherin 11)
- PPP3CA (protein phosphatase 3 catalytic subunit alpha)
- ORC6 (origin recognition complex subunit 6)
- DPH1 (diphthamide biosynthesis 1)
- SMO (smoothened, frizzled class receptor)
- ALX4 (ALX homeobox 4)
- RNF113A (ring finger protein 113A)
- GTF2E2 (general transcription factor IIE subunit 2)
- MAGEL2 (MAGE family member L2)
- SETD2 (SET domain containing 2, histone lysine methyltransferase)
- DMP1 (dentin matrix acidic phosphoprotein 1)
- TLK2 (tousled like kinase 2)
- CPAP (centrosome assembly and centriole elongation protein)
- TWIST1 (twist family bHLH transcription factor 1)
- SLC35A2 (solute carrier family 35 member A2)
- KAT6A (lysine acetyltransferase 6A)
- CCBE1 (collagen and calcium binding EGF domains 1)
- SMAD6 (SMAD family member 6)
- MEGF8 (multiple EGF like domains 8)
- ORC1 (origin recognition complex subunit 1)
- WDR19 (WD repeat domain 19)
- COLEC11 (collectin subfamily member 11)
- GRIN2B (glutamate ionotropic receptor NMDA type subunit 2B)
- ADAMTS3 (ADAM metallopeptidase with thrombospondin type 1 motif 3)
- FGFR3 (fibroblast growth factor receptor 3)
- RBBP8 (RB binding protein 8, endonuclease)
- APC2 (APC regulator of Wnt signaling pathway 2)
- MASP1 (MBL associated serine protease 1)
- ERF (ETS2 repressor factor)
- PHEX (phosphate regulating endopeptidase X-linked)
- SON (SON DNA and RNA binding protein)
- SCARF2 (scavenger receptor class F member 2)
- SPECC1L (sperm antigen with calponin homology and coiled-coil domains 1 like)
- ATRIP (ATR interacting protein)
- BBS9 (Bardet-Biedl syndrome 9)
- SLC39A8 (solute carrier family 39 member 8)
- CDC45 (cell division cycle 45)
- CENPE (centromere protein E)
- HNRNPK (heterogeneous nuclear ribonucleoprotein K)
- DONSON (DNA replication fork stabilization factor DONSON)
- H3-3A (H3.3 histone A)
- EZH2 (enhancer of zeste 2 polycomb repressive complex 2 subunit)
- MSX2 (msh homeobox 2)
- SNX10 (sorting nexin 10)
- ERCC2 (ERCC excision repair 2, TFIIH core complex helicase subunit)
- TNFSF11 (TNF superfamily member 11)
- TCIRG1 (T cell immune regulator 1, ATPase H+ transporting V0 subunit a3)
- FGFR1 (fibroblast growth factor receptor 1)
- GTF2H5 (general transcription factor IIH subunit 5)
- COLEC10 (collectin subfamily member 10)
- RSPRY1 (ring finger and SPRY domain containing 1)
- ZIC1 (Zic family zinc finger 1)
- ZNF462 (zinc finger protein 462)
- CDC6 (cell division cycle 6)
- MPLKIP (M-phase specific PLK1 interacting protein)

Gene list: Craniosynostosis
